regulation of cellular amide metabolic process (GO:0034248)
Caenorhabditis elegans, WormEnrichr library GO Biological Process AutoRIF Predicted zscore

Set type: genes predicted for the term from their co-expression with genes already linked to it

Genes (200):
aat-5, abts-3, acy-1, aex-3, aex-6, amt-3, arrd-17, arrd-6, avr-14, C03H5.6, C06E7.2, C26D10.6, cab-1, cah-6, cal-4, camt-1, ccb-1, cdk-14, cdka-1, ceh-18, cest-19, cha-1, ckk-1, ckr-1, ckr-2,
clh-2, clip-1, cmk-1, cpna-5, daf-5, dgk-1, dgk-5, DH11.5, dlk-1, dmsr-1, dmsr-7, dmsr-8, dop-1, dop-3, dop-5, dyc-1, dyn-1, eat-4, egl-19, egl-2, egl-21, egl-8, F07H5.4, F10E7.9, F14B6.2,
F19C6.3, F21D12.3, F28E10.1, F32B5.7, F54E4.3, F54G2.1, frm-3, frm-8, gar-1, gar-2, gbb-1, glb-24, glb-25, glc-3, glc-4, glr-5, gnrr-4, gpa-2, gpa-7, gpcp-1, H01G02.3, H10E21.5, hif-1, hlh-30, ida-1,
ilcr-1, inx-1, jip-1, jnk-1, jph-1, K05F1.6, kcnl-1, kin-1, kin-2, kin-29, klu-1, kvs-3, lec-3, lgc-39, lgc-56, lim-9, M02E1.1, M117.1, madd-4, marc-5, mec-2, mef-2, mfsd-6, mgl-3, mpz-1,
mvk-1, nac-3, nanp-1, nca-2, ncx-4, nep-11, nep-21, nep-26, nfki-1, nhr-1, nhr-157, nhr-40, nhr-88, nlp-13, nlp-8, npr-2, npr-3, nrsn-1, nrx-1, nssp-60, nssp-70, pde-1, pde-3, pde-4, pdfr-1,
pghm-1, pitp-1, plc-1, pll-1, prhg-1, ptl-1, qui-1, rab-3, rbf-1, rga-6, rgs-6, rimb-1, rpy-1, sad-1, saeg-1, seb-3, sem-4, shl-1, sipa-1, snf-11, sng-1, snt-1, snt-3, snt-4, sol-1,
spv-1, sta-1, sue-1, sul-2, sup-1, syd-1, T06F4.1, T10B10.4, T12A7.2, T13H5.1, T28D6.4, T28D6.5, tag-180, tax-6, tbc-16, tmc-1, tom-1, tpa-1, trk-1, trp-1, trp-2, twk-17, twk-2, tyra-3, ubc-17,
ubc-21, unc-1, unc-10, unc-103, unc-104, unc-13, unc-17, unc-18, unc-2, unc-36, unc-41, unc-43, unc-47, unc-64, unc-7, unc-77, unc-79, unc-80, unc-9, VM106R.1, W05H12.1, Y47A7.2, Y54G2A.26, ZC581.9, ZK265.7
